# ceratobranchial bone

Organism: Danio rerio
Source: ZFIN single-gene phenotypes, by affected structure or process
Aspect: zebrafish anatomy

Endochondral bone that is bilaterally paired and forms part of the ventral branchial arches. They articulate medially with the hypobranchials and laterally and dorsally with the epibranchials.

Genes whose perturbation gives this phenotype (8):
- foxl1 (forkhead box L1): (decreased size) WT + MO1-foxl1 ZDB-PUB-061222-15
- ube2ib (ubiquitin-conjugating enzyme E2Ib): (malformed) WT + MO1-ube2ib ZDB-PUB-061020-39
- stat3 (signal transducer and activator of transcription 3 (acute-phase response factor)): (bone development decreased occurrence) stat3<mdu35/mdu35> ZDB-PUB-240111-21
- pthlhb (parathyroid hormone-like hormone b): (deformed) WT + MO1-pthlhb ZDB-PUB-120706-19
- sox9a (SRY-box transcription factor 9a): (aplastic) sox9a<tw37/tw37> + MO2-sox9a + MO3-sox9a ZDB-PUB-021030-1; (aplastic) sox9a<hi1134Tg/hi1134Tg> ZDB-PUB-021030-1; (aplastic) sox9a<tw37/+>; sox9a<hi1134Tg/+> ZDB-PUB-021030-1; 3 more
- unc45b (unc-45 myosin chaperone B): (mislocalised ventrally) AB + MO1-unc45b ZDB-PUB-061229-29; (structure) AB + MO1-unc45b ZDB-PUB-061229-29
- nkx3-2 (NK3 homeobox 2): (lateral orientation) nkx3-2<el802/el802> ZDB-PUB-200613-5; (lateral orientation) nkx3-2<ua5011/ua5011> (AB) ZDB-PUB-200613-5
- brpf1 (bromodomain and PHD finger containing, 1): (increased width) brpf1<t25114/t25114> ZDB-PUB-080515-4; (increased width) brpf1<t20002/t20002> ZDB-PUB-080515-4; (increased width) WT + MO1-brpf1 ZDB-PUB-080515-4; 1 more

Further genes annotated to more specific terms (63):
- acvr2ba (activin A receptor type 2Ba)
- ftt
- rfc2 (replication factor C (activator 1) 2)
- scpp5 (secretory calcium-binding phosphoprotein 5)
- rspo2 (R-spondin 2)
- panx3 (pannexin 3)
- ric1 (RIC1 homolog, RAB6A GEF complex partner 1)
- clcn7 (Cl-/H+ antiporter 7)
- tgfb3 (transforming growth factor, beta 3)
- unm_t301394
- nucleolin (nucleolin multifunctional protein)
- gli2a (GLI family zinc finger 2a)
- gli1 (GLI family zinc finger 1)
- edn1 (endothelin 1)
- lef1 (lymphoid enhancer binding factor 1)
- fgf8a (fibroblast growth factor 8a)
- vps4b (vacuolar protein sorting 4 homolog B)
- pitx2 (paired-like homeodomain 2)
- ssuh2rs1 (ssu-2 homolog, related sequence 1)
- rfc5 (replication factor C (activator 1) 5)
- wnt9a (wingless-type MMTV integration site family, member 9A)
- trrap (transformation/transcription domain-associated protein)
- rmrp
- wnt10a (wingless-type MMTV integration site family, member 10a)
- barx1 (BARX homeobox 1)
- rspo3 (R-spondin 3)
- fosab (Fos proto-oncogene, AP-1 transcription factor subunit b)
- mecom (MDS1 and EVI1 complex locus)
- chd7 (chromodomain helicase DNA binding protein 7)
- cdh2 (cadherin 2, type 1, N-cadherin (neuronal))
- csf1rb (colony stimulating factor 1 receptor, b)
- wls (Wnt ligand secretion mediator)
- slc10a7 (solute carrier family 10 member 7)
- sp7 (Sp7 transcription factor)
- acvr2aa (activin A receptor type 2Aa)
- sox9b (SRY-box transcription factor 9b)
- smoc2 (SPARC related modular calcium binding 2)
- atp2b1a (ATPase plasma membrane Ca2+ transporting 1a)
- ikbkb (inhibitor of nuclear factor kappa B kinase subunit beta)
- csf1ra (colony stimulating factor 1 receptor, a)
- eda (ectodysplasin A)
- prkci (protein kinase C, iota)
- ext2 (exostosin glycosyltransferase 2)
- mafbb (v-maf avian musculoaponeurotic fibrosarcoma oncogene homolog Bb)
- col11a2 (collagen, type XI, alpha 2)
- polr1d (RNA polymerase I and III subunit D)
- trpm7 (transient receptor potential cation channel, subfamily M, member 7)
- dlx3b (distal-less homeobox 3b)
- edar (ectodysplasin A receptor)
- hes4 (hes family bHLH transcription factor 4)
- polr1c (RNA polymerase I and III subunit C)
- pold1 (polymerase (DNA directed), delta 1, catalytic subunit)
- prdm16 (PR domain containing 16)
- uxs1 (UDP-glucuronate decarboxylase 1)
- gpc4 (glypican 4)
- slc35b2 (solute carrier family 35 member B2)
- unm_t30458
- hmgcrb (3-hydroxy-3-methylglutaryl-CoA reductase b)
- shoc2 (SHOC2 leucine rich repeat scaffold protein)
- pax9 (paired box 9)
- extl3 (exostosin like glycosyltransferase 3)
- axin1 (axin 1)
- wnt5b (wingless-type MMTV integration site family, member 5b)

Identifier: ZFA:0000488
Synonyms: ceratobranchial bones
Parent terms: is a endochondral bone; part of pharyngeal arch 3-7 skeleton
Child terms with annotated genes: ceratobranchial 1 bone (1); ceratobranchial 5 bone (63); ceratobranchial 4 bone (1); ceratobranchial 3 bone (1); ceratobranchial 2 bone (1)
